Polymyositis
Homo sapiens, miEAA, MNDR precursor

microRNAs (19):
- hsa-mir-130a
- hsa-mir-379
- hsa-mir-127
- hsa-mir-362
- hsa-mir-382
- hsa-mir-155
- hsa-mir-132
- hsa-mir-199b
- hsa-mir-34a
- hsa-mir-21
- hsa-mir-501
- hsa-mir-99b
- hsa-mir-154
- hsa-mir-214
- hsa-mir-222
- hsa-mir-30a
- hsa-mir-210
- hsa-mir-221
- hsa-mir-146b
